piccolo nua4 histone acetyltransferase complex
Homo sapiens, Harmonizome dataset COMPARTMENTS Text-mining Protein Localization Evidence Scores

A heterotrimeric H4/H2A histone acetyltransferase complex with a substrate preference of chromatin over free histones. It contains a subset of the proteins found in the larger NuA4 histone acetyltransferase complex; for example, the S. cerevisiae complex contains Esa1p, Yng2p, and Epl1p. (Gene Ontology, GO_0032777)

Set type: cellular component
Association: protein-cellular component associations from automated text-mining of biomedical literature
Measurement: association by text-mining

Genes (27):
ISCA2, GLYATL1, SIRT7, SIRT4, SIRT5, SIRT6, SIRT2, SIRT3, H4C12, H4C15, H4C3, H4C2, H4C1, H4C5, H4C8, H4C4, H4C11, H4C9, H4C16, H4C14, H4C13, H4C6, H3-7, H3-3A, H3-3B,
SIRT1, ING1
